Organism: Homo sapiens
Source: Harmonizome dataset Pathway Commons Protein-Protein Interactions
Set type: interacting protein
Association: protein-protein associations from low-throughput or high-throughput protein-protein interaction data
Measurement: association by data aggregation

Genes (32):
- AKAP1 (A-kinase anchoring protein 1)
- AKAP11 (A-kinase anchoring protein 11)
- AKAP19 (A-kinase anchoring protein 19)
- AKAP5 (A-kinase anchoring protein 5)
- AKAP7 (A-kinase anchoring protein 7)
- AKAP9 (A-kinase anchoring protein 9)
- CDK5RAP2 (CDK5 regulatory subunit associated protein 2)
- DCAF7 (DDB1 and CUL4 associated factor 7)
- DYNLL1 (dynein light chain LC8-type 1)
- DYRK1A (dual specificity tyrosine phosphorylation regulated kinase 1A)
- HCN1 (hyperpolarization activated cyclic nucleotide gated potassium channel 1)
- HCN2 (hyperpolarization activated cyclic nucleotide gated potassium and sodium channel 2)
- HCN3 (hyperpolarization activated cyclic nucleotide gated potassium channel 3)
- HCN4 (hyperpolarization activated cyclic nucleotide gated potassium channel 4)
- HSP90AA1 (heat shock protein 90 alpha family class A member 1)
- HSP90AB1 (heat shock protein 90 alpha family class B member 1)
- IQGAP1 (IQ motif containing GTPase activating protein 1)
- MAPRE1 (microtubule associated protein RP/EB family member 1)
- NXPE4 (neurexophilin and PC-esterase domain family member 4)
- PALM2AKAP2 (PALM2 and AKAP2 fusion)
- PDE4DIP (phosphodiesterase 4D interacting protein)
- PRKACA (protein kinase cAMP-activated catalytic subunit alpha)
- PRKACB (protein kinase cAMP-activated catalytic subunit beta)
- PRKACG (protein kinase cAMP-activated catalytic subunit gamma)
- PRKAR1A (protein kinase cAMP-dependent type I regulatory subunit alpha)
- PRKAR1B (protein kinase cAMP-dependent type I regulatory subunit beta)
- PRKAR2A (protein kinase cAMP-dependent type II regulatory subunit alpha)
- PRKAR2B (protein kinase cAMP-dependent type II regulatory subunit beta)
- RAPGEF3 (Rap guanine nucleotide exchange factor 3)
- RAPGEF4 (Rap guanine nucleotide exchange factor 4)
- VAPA (VAMP associated protein A)
- VAPB (VAMP associated protein B and C)

Gene list: GPR161
G protein-coupled receptor 161. Upon ligand binding, G protein-coupled receptors, such as GPR161, activate cytoplasmic G proteins (see GNAS, MIM 139320), allowing the receptors to transduce extracellular signals across the plasma membrane into the cell. Phosphorylation of the receptor attenuates signaling (Matteson et al., 2008 [PubMed 18250320]).[supplied by OMIM, Aug 2008] (NCBI Entrez Gene Database, 23432)
Link: http://www.ncbi.nlm.nih.gov/gene/23432
